Organism: Homo sapiens
Source: Enrichr library Cancer Cell Line Encyclopedia
Set type: genes highly expressed in a cancer cell line relative to other lines
Resource: https://portals.broadinstitute.org/ccle/home

Genes (142):
- CCDC184 (coiled-coil domain containing 184)
- FOXR2 (forkhead box R2)
- TBX18 (T-box transcription factor 18)
- ADAMTS9 (ADAM metallopeptidase with thrombospondin type 1 motif 9)
- FAM162B (family with sequence similarity 162 member B)
- FGF14 (fibroblast growth factor 14)
- RGS5 (regulator of G protein signaling 5)
- PHOX2B (paired like homeobox 2B)
- NEUROG2 (neurogenin 2)
- PLN (phospholamban)
- CHRNA3 (cholinergic receptor nicotinic alpha 3 subunit)
- MAB21L2 (mab-21 like 2)
- PLXNA2 (plexin A2)
- GCG (glucagon)
- VIP (vasoactive intestinal peptide)
- ATP6V1G3 (ATPase H+ transporting V1 subunit G3)
- CNTNAP5 (contactin associated protein family member 5)
- PTPRN (protein tyrosine phosphatase receptor type N)
- CTAG2 (cancer/testis antigen 2)
- LOC100507410
- PRSS12 (serine protease 12)
- TFAP2B (transcription factor AP-2 beta)
- COLEC11 (collectin subfamily member 11)
- LOC100507162
- OR11A1 (olfactory receptor family 11 subfamily A member 1)
- VGF (VGF nerve growth factor inducible)
- GPBAR1 (G protein-coupled bile acid receptor 1)
- UBE3B (ubiquitin protein ligase E3B)
- LINC02905 (long independently transcribed non-coding RNA 2905)
- MAB21L1 (mab-21 like 1)
- FARS2 (phenylalanyl-tRNA synthetase 2, mitochondrial)
- ZNF423 (zinc finger protein 423)
- CYGB (cytoglobin)
- GLI2 (GLI family zinc finger 2)
- HAND2-AS1 (HAND2 antisense RNA 1)
- PHYHIPL (phytanoyl-CoA 2-hydroxylase interacting protein like)
- STMN2 (stathmin 2)
- NSG1 (neuronal vesicle trafficking associated 1)
- INSM2 (INSM transcriptional repressor 2)
- HIF3A (hypoxia inducible factor 3 subunit alpha)
- LOC285419
- CACNA2D1 (calcium voltage-gated channel auxiliary subunit alpha2delta 1)
- PRDM8 (PR/SET domain 8)
- SPO11 (SPO11 initiator of meiotic double strand breaks)
- TBX2 (T-box transcription factor 2)
- C6 (complement C6)
- IL13RA2 (interleukin 13 receptor subunit alpha 2)
- PRPH (peripherin)
- LECT2 (leukocyte cell derived chemotaxin 2)
- RET (ret proto-oncogene)
- PCDHB6 (protocadherin beta 6)
- DOK4 (docking protein 4)
- TLX2 (T cell leukemia homeobox 2)
- ELAVL4 (ELAV like RNA binding protein 4)
- SPATA25 (spermatogenesis associated 25)
- ESRRG (estrogen related receptor gamma)
- BRINP3 (BMP/retinoic acid inducible neural specific 3)
- MYH15 (myosin heavy chain 15)
- SHD (Src homology 2 domain containing transforming protein D)
- NPR1 (natriuretic peptide receptor 1)
- MUC15 (mucin 15, cell surface associated)
- C7 (complement C7)
- SLC18A1 (solute carrier family 18 member A1)
- LGR5 (leucine rich repeat containing G protein-coupled receptor 5)
- LHX8 (LIM homeobox 8)
- MFAP4 (microfibril associated protein 4)
- RGS13 (regulator of G protein signaling 13)
- DEFB127 (defensin beta 127)
- BEGAIN (brain enriched guanylate kinase associated)
- RORB (RAR related orphan receptor B)
- GAS1 (growth arrest specific 1)
- PHKG1 (phosphorylase kinase catalytic subunit gamma 1)
- FGF14-IT1 (FGF14 intronic transcript 1)
- SLC4A8 (solute carrier family 4 member 8)
- CEP44 (centrosomal protein 44)
- LRRC4C (leucine rich repeat containing 4C)
- CCDC102B (coiled-coil domain containing 102B)
- HAND2 (heart and neural crest derivatives expressed 2)
- ALLC (allantoicase)
- GATA4 (GATA binding protein 4)
- NHEG1 (neuroblastoma highly expressed DDX5 stabilizing lncRNA 1)
- UNC5C (unc-5 netrin receptor C)
- CNIH3 (cornichon family AMPA receptor auxiliary protein 3)
- CRABP1 (cellular retinoic acid binding protein 1)
- SNAI1 (snail family transcriptional repressor 1)
- ZNF280A (zinc finger protein 280A)
- SLC27A6 (solute carrier family 27 member 6)
- FBXO8 (F-box protein 8)
- LOC284950 (uncharacterized LOC284950)
- RNF150 (ring finger protein 150)
- LY6S-AS1 (LY6S antisense RNA 1)
- HMCN2 (hemicentin 2)
- SULT1B1 (sulfotransferase family 1B member 1)
- PPP1R2C (PPP1R2 family member C)
- HCN1 (hyperpolarization activated cyclic nucleotide gated potassium channel 1)
- HTR2B (5-hydroxytryptamine receptor 2B)
- ST6GALNAC3 (ST6 N-acetylgalactosaminide alpha-2,6-sialyltransferase 3)
- LRP1B (LDL receptor related protein 1B)
- PYY2 (peptide YY 2 (pseudogene))
- EMILIN1 (elastin microfibril interfacer 1)
- PCDHGA11 (protocadherin gamma subfamily A, 11)
- IL11RA (interleukin 11 receptor subunit alpha)
- FLT1 (fms related receptor tyrosine kinase 1)
- DBH-AS1 (DBH antisense RNA 1)
- NDNF (neuron derived neurotrophic factor)
- RSPO4 (R-spondin 4)
- NPY (neuropeptide Y)
- ITGA11 (integrin subunit alpha 11)
- ASIC2 (acid sensing ion channel subunit 2)
- LRRN4 (leucine rich repeat neuronal 4)
- SYNPO2 (synaptopodin 2)
- MAGEA11 (MAGE family member A11)
- TYRP1 (tyrosinase related protein 1)
- NTRK1 (neurotrophic receptor tyrosine kinase 1)
- GNG8 (G protein subunit gamma 8)
- HGF (hepatocyte growth factor)
- FAM124A (family with sequence similarity 124 member A)
- FAM222A (family with sequence similarity 222 member A)
- DNM3OS (DNM3 opposite strand/antisense RNA)
- ATOH8 (atonal bHLH transcription factor 8)
- FBXL21P (F-box and leucine rich repeat protein 21, pseudogene)
- ITGA8 (integrin subunit alpha 8)
- LOC645722
- SYT4 (synaptotagmin 4)
- HSD11B1L (hydroxysteroid 11-beta dehydrogenase 1 like)
- THBS4 (thrombospondin 4)
- DACT3 (dishevelled binding antagonist of beta catenin 3)
- COL6A6 (collagen type VI alpha 6 chain)
- LOC100506354
- OR2W1 (olfactory receptor family 2 subfamily W member 1)
- RIT2 (Ras like without CAAX 2)
- PRDM14 (PR/SET domain 14)
- TMEM108 (transmembrane protein 108)
- POPDC2 (popeye domain cAMP effector 2)
- OR2J3 (olfactory receptor family 2 subfamily J member 3)
- RBMY3AP (RNA binding motif protein Y-linked family 3 member A, pseudogene)
- PTGIR (prostaglandin I2 receptor)
- CLCN3 (Cl-/H+ antiporter 3)
- SYT9 (synaptotagmin 9)
- RTL5 (retrotransposon Gag like 5)
- EML6 (EMAP like 6)
- PHOX2A (paired like homeobox 2A)

Gene set: SKNAS AUTONOMIC GANGLIA
